# IkappaB kinase complex (GO:0008385)

Organism: Mus musculus
Source: miEAA, GO Annotations indirect mature

microRNAs (46):
mmu-miR-216a-5p, mmu-miR-344d-3p, mmu-miR-546, mmu-miR-24-3p, mmu-miR-3068-5p, mmu-miR-466i-3p, mmu-miR-34b-5p, mmu-miR-216b-5p, mmu-miR-410-3p, mmu-miR-3077-3p, mmu-miR-466j, mmu-miR-669m-5p, mmu-miR-466f, mmu-miR-149-5p, mmu-miR-466i-5p, mmu-miR-466o-3p, mmu-miR-3106-5p, mmu-miR-326-3p, mmu-miR-3064-5p, mmu-miR-136-5p, mmu-miR-3089-5p, mmu-miR-330-5p, mmu-miR-466f-3p, mmu-miR-340-5p, mmu-miR-466n-5p,
mmu-miR-344e-3p, mmu-miR-466l-5p, mmu-miR-706, mmu-miR-7b-5p, mmu-miR-466f-5p, mmu-miR-466m-3p, mmu-miR-143-3p, mmu-miR-3475-3p, mmu-miR-466h-5p, mmu-let-7b-5p, mmu-miR-15a-5p, mmu-miR-362-3p, mmu-miR-1306-5p, mmu-miR-466d-5p, mmu-miR-329-3p, mmu-miR-181a-5p, mmu-miR-466m-5p, mmu-miR-5133, mmu-miR-466k, mmu-miR-5114, mmu-miR-3085-3p
